# Short 2nd toe

Organism: Homo sapiens
Source: Human Phenotype Ontology gene annotations

Underdevelopment (hypoplasia) of the second toe.

Genes with this phenotype in their diseases (4):
- C12orf57 (chromosome 12 open reading frame 57): temtamy syndrome (OMIM:218340)
- COX4I1 (cytochrome c oxidase subunit 4I1): mitochondrial complex IV deficiency, nuclear type 16 (OMIM:619060, 1/2)
- HOXA13 (homeobox A13): Guttmacher syndrome (OMIM:176305, 3/3); hand-foot-genital syndrome (OMIM:140000)
- OFD1 (OFD1 centriole and centriolar satellite protein): orofaciodigital syndrome I (OMIM:311200, 1/7)

Identifier: HP:0001885
Synonyms: Short second toe
Parent terms: is a Short toe
